Solenopsis geminata: curated Gene Ontology annotations
Source: UniProt-GOA
Evidence codes: ISS sequence or structural similarity

extracellular region (cellular component, GO:0005576)
- Gp-9 (Pheromone-binding protein Gp-9): located in, ISS

social behavior (biological process, GO:0035176)
- Gp-9: involved in, ISS
